Organism: Bos taurus
Source: Gene Ontology annotations
Aspect: molecular function
Evidence codes: IEA electronic annotation

Genes annotated directly (1):
- RPUSD2: enables, IEA

GO term: tRNA pseudouridine(32) synthase activity
Catalysis of the reaction: uridine(32) in tRNA = pseudouridine(32) in tRNA.
Identifier: GO:0160151
Parent terms: is a tRNA pseudouridine synthase activity
